microRNA set: LAMB1
Species: Homo sapiens
Database: miEAA, NPInter mature

microRNAs (6):
- hsa-miR-125a-3p
- hsa-miR-500a-3p
- hsa-miR-503-3p
- hsa-miR-370-3p
- hsa-miR-193b-3p
- hsa-miR-760
